# epilepsy with generalized tonic-clonic seizures

Organism: Danio rerio
Source: Alliance of Genome Resources disease annotations
Evidence codes: IEA electronic annotation; TAS traceable author statement

An adolescence-adult electroclinical syndrome starting in adolescence exhibiting generalized tonic-clonic seizures as the only seizure type.

Associated genes (5):
- gabra1 (gamma-aminobutyric acid type A receptor subunit alpha1): implicated, TAS (udm103) PMID:30324621
- kcna1a (potassium voltage-gated channel subfamily A member 1a): implicated via orthology, IEA based on Kcna1 (Rno)
- kcna1b (potassium voltage-gated channel subfamily A member 1b): implicated via orthology, IEA based on Kcna1 (Rno)
- lgi1a (leucine rich glioma inactivated 1a): implicated via orthology, IEA based on Lgi1 (Rno)
- lgi1b (leucine rich glioma inactivated 1b): implicated via orthology, IEA based on Lgi1 (Rno)

Identifier: DOID:7725
Synonyms: cryptogenic tonic-clonic epilepsies; Cryptogenic Tonic Clonic Epilepsy; Epilepsy, Tonic-Clonic; Familial Tonic-Clonic Epilepsies; Familial Tonic Clonic Epilepsy; GENERALIZED TONIC-CLONIC SEIZURES
Parent terms: is a adolescence-adult electroclinical syndrome; is a generalized epilepsy
